Organism: Homo sapiens
Source: Harmonizome dataset HPO Gene-Disease Associations
Set type: phenotype
Association: gene-phenotype associations by mapping disease genes to disease phenotypes
Measurement: association by data aggregation

Genes (17):
CRLF1, CYP11B2, ELP1, GALC, GCH1, LIFR, MEFV, NGF, NLRP12, NLRP3, NTRK1, ORAI1, PTS, QDPR, STIM1, STXBP2, TNFRSF1A

Gene set: episodic fever
Periodic (episodic or recurrent) bouts of fever. (Human Phenotype Ontology, HP_0001954)
Link: http://compbio.charite.de/hpoweb/showterm?id=HP:0001954
